Organism: Mus musculus
Source: Gene Ontology annotations
Aspect: biological process
Evidence codes: IDA direct assay; IEA electronic annotation; ISO sequence orthology; ISS sequence or structural similarity

Genes annotated directly (2):
- Alox15 (arachidonate 15-lipoxygenase): involved in, ISS; IEA; ISO
- Shpk (sedoheptulokinase): involved in, IDA PMID:22682222

Further genes annotated to more specific terms (7):
- Cd300lf (CD300 molecule like family member F)
- Il13 (interleukin 13)
- Il13ra1 (interleukin 13 receptor, alpha 1)
- Il13ra2 (interleukin 13 receptor, alpha 2)
- Il4ra (interleukin 4 receptor, alpha)
- Jak1 (Janus kinase 1)
- Stat6 (signal transducer and activator of transcription 6)

GO term: cellular response to interleukin-13
Any process that results in a change in state or activity of a cell (in terms of movement, secretion, enzyme production, gene expression, etc.) as a result of an interleukin-13 stimulus.
Identifier: GO:0035963
Synonyms: cellular response to IL-13
Parent terms: is a response to interleukin-13; is a cellular response to cytokine stimulus
Child terms with annotated genes: interleukin-13-mediated signaling pathway (7)
